Organism: Rattus norvegicus
Source: miEAA, GO Annotations indirect mature

microRNAs (3):
rno-miR-124-3p, rno-miR-17-5p, rno-miR-98-5p

microRNA set: interleukin-11-mediated signaling pathway (GO:0038154)
